Organism: Homo sapiens
Source: Harmonizome dataset GeneRIF Biological Term Annotations
Set type: biological term
Association: gene-biological term associations from literature-supported statements describing functions of genes
Measurement: association by literature curation

Genes (33):
ADRB1, ADRB2, AGER, APOA5, AURKA, AURKB, BDKRB2, BHMT, CGA, CGB3, COL1A1, COL1A2, COL2A1, COL3A1, COL4A5, COL7A1, CYBB, DEFA1, DRD3, F7, F9, FAP, GLRA3, HBD, HLA-DQB1,
HLA-DRB1, IRS2, KRAS, LDLR, LMNA, PROCR, SCN4A, SLC9A1

Gene list: gly
